Organism: Danio rerio
Source: Gene Ontology annotations
Aspect: biological process
Evidence codes: IBA biological aspect of ancestor; ISS sequence or structural similarity

Genes annotated directly (2):
- dgat2: involved in, ISS
- mogat2 (monoacylglycerol O-acyltransferase 2): involved in, IBA

GO term: diacylglycerol biosynthetic process
The chemical reactions and pathways resulting in the formation of diacylglycerol, a glyceride in which any two of the R groups (positions not specified) are acyl groups while the remaining R group can be either H or an alkyl group.
Identifier: GO:0006651
Synonyms: diacylglycerol anabolism; diacylglycerol biosynthesis; diacylglycerol formation; diacylglycerol synthesis; diglyceride biosynthesis
Parent terms: is a diacylglycerol metabolic process; is a acylglycerol biosynthetic process
